# amidophosphoribosyltransferase activity (GO:0004044)

Organism: Homo sapiens
Source: miEAA, GO Annotations indirect mature

microRNAs (6):
- hsa-miR-125b-5p
- hsa-miR-192-5p
- hsa-miR-215-5p
- hsa-miR-26b-5p
- hsa-miR-425-5p
- hsa-miR-98-5p
